Organism: Caenorhabditis elegans
Source: WormEnrichr library GO Cellular Component 2018
Set type: genes annotated to a Gene Ontology cellular component

Genes (36):
aka-1 clh-5 cnt-1 cup-2 eea-1 ehbp-1 emc-5 hgrs-1 nuaf-6 ocrl-1 plr-1 rab-10 rab-14 rab-21 rab-35 rab-5 rabx-5 rme-6 rme-8 sac-2 sand-1 sdpn-1 snx-1 snx-17 snx-27
sorf-1 sorf-2 stam-1 tbc-16 tbc-8 unc-108 usp-50 vha-16 Y37D8A.25 ZK632.12 ZK858.6

Gene set: early endosome (GO:0005769)
